mucopolysaccharidosis
Homo sapiens, Harmonizome dataset DISEASES Text-mining Gene-Disease Association Evidence Scores

A lysosomal storage disease that involves he accumulation of glycosaminoglycans in the tissues and their excretion in the urine. (Human Disease Ontology, DOID_12798)

Set type: disease
Association: gene-disease associations from automated text-mining of biomedical literature
Measurement: association by text-mining

Genes (158):
IDUA, IDS, GALNS, NAGLU, ARSB, SGSH, GUSB, ARSH, HGSNAT, GNS, M6PR, GAA, SUMF1, ARSA, SEMA6A, GLB1, ARSG, HEXA, ARSD, GOLGA2, EDEM3, HYAL1, EEF1A1P6, ARSL, DYM,
ARMC9, EEF1A1, SPAM1, SERPIND1, HYAL4, GNPTAB, RAB33B, SCAF11, HYAL2, B4GALNT1, LAMP1, EDEM2, CAV2, PSG6, LGSN, SLC17A5, MGAT1, MANBA, ASB2, CTSS, PTOV1, CRTAP, PDIA5, CD34, ST6GALNAC1,
LAMP2, EDEM1, CBLN1, STS, LCAT, EXTL2, APRT, PGM2, TAX1BP1, GABRA3, AFF2, IGF2R, CHIT1, FCGRT, HEXD, CTSA, TFEB, MMP12, XYLT2, GLA, HEXB, GBA1, LIG3, ZSCAN1, PXT1,
PGK1, PEX6, DIO3, NPC2, ACP3, XYLT1, CRMP1, MCOLN1, ADAMTS5, MZF1, GPC5, GANC, PEX2, DCN, P3H1, ACP2, TFRC, DPEP1, SLC4A11, NEU3, MAN2B1, TLR4, KRT12, ENGASE, OSTM1,
LAX1, CLDN5, INSR, ZFX, SLC25A4, TACSTD2, GM2A, TDG, CHST6, SCP2, CKAP5, ZFY, GALC, ACAT1, PPIB, PTK2B, SIX5, MID2, GZMM, AGA, UBR5, FMR1, BCS1L, TRIM37, ESD,
CTSB, SLC6A7, SUCLG2, MGAT5, ST14, MGAT4C, CYBA, ACO2, DLK1, DCT, MRC1, CTLA4, NES, NPC1, F9, CST7, SOX9, SMPD1, OTC, TYK2, SDC1, MPIG6B, IGF2, COL1A1, VCAN,
GLS, ACAN, PGRMC1, HGF, AR, COL1A2, SMAD3, OCLN
